Disease: amyotrophic lateral sclerosis type 26
Species: Xenopus laevis
Database: Alliance of Genome Resources disease annotations
Description: An amyotrophic lateral sclerosis that is characterized by adult onset of upper and low motor neuron disease causing bulbar dysfunction and limb weakness and that has material basis in heterozygous mutation in the TIA1 gene on chromosome 2p13.
Identifier: DOID:0081380
Synonyms: ALS26; amyotrophic lateral sclerosis 26; amyotrophic lateral sclerosis-26 with or without frontotemporal dementia
Parent terms: is a autosomal dominant disease; is a amyotrophic lateral sclerosis
Evidence codes: IEA electronic annotation

Associated genes (2):
- tia1.S (TIA1 cytotoxic granule-associated RNA binding protein S homeolog): implicated via orthology, IEA based on TIA1 (Hsa)
- tia1.L (TIA1 cytotoxic granule-associated RNA binding protein L homeolog): implicated via orthology, IEA based on TIA1 (Hsa)
